Organism: Aspergillus nidulans FGSC A4
Source: Gene Ontology annotations
Aspect: molecular function
Evidence codes: IBA biological aspect of ancestor; IEA electronic annotation; IMP mutant phenotype; ISO sequence orthology

Genes annotated directly (4):
- ANIA_10215 (uncharacterized protein): enables, IMP PMID:18245820; IBA
- pex19 (putative peroxisomal membrane protein receptor Pex19): enables, IBA; ISO PMID:16978390
- pex20 (protein pex20): enables, IBA
- pex7 (protein pexG): enables, IMP PMID:18245820; IBA; IEA

GO term: peroxisome signal sequence receptor activity
Binding to a peroxisomal targeting sequence, a short stretch of amino acids found in a protein that acts as a signal to localize the protein to the peroxisome.
Identifier: GO:0000268
Synonyms: PTS receptor
Parent terms: is a signal sequence receptor activity
